# EIF3G

Organism: Homo sapiens
Source: Enrichr library BioPlex 2017
Set type: proteins that physically interact with the named protein or belong to its complex
Resource: http://bioplex.hms.harvard.edu/

Genes (11):
- EIF3F (eukaryotic translation initiation factor 3 subunit F)
- CERKL (CERK like autophagy regulator)
- EIF3C (eukaryotic translation initiation factor 3 subunit C)
- EIF3L (eukaryotic translation initiation factor 3 subunit L)
- EIF3E (eukaryotic translation initiation factor 3 subunit E)
- EIF3D (eukaryotic translation initiation factor 3 subunit D)
- EIF3I (eukaryotic translation initiation factor 3 subunit I)
- EIF3B (eukaryotic translation initiation factor 3 subunit B)
- EIF3H (eukaryotic translation initiation factor 3 subunit H)
- EIF3A (eukaryotic translation initiation factor 3 subunit A)
- EIF3M (eukaryotic translation initiation factor 3 subunit M)
